Autosomal dominant osteopetrosis type 1 ORPHA:2783
Homo sapiens, Enrichr library Orphanet Augmented 2021

Set type: genes associated with a disease
Resource: http://www.orphadata.org/

Genes (101):
- ABL1 (ABL proto-oncogene 1, non-receptor tyrosine kinase)
- ADCY6 (adenylate cyclase 6)
- AGRN (agrin)
- AJUBA (ajuba LIM protein)
- AMOTL2 (angiomotin like 2)
- ARHGAP39 (Rho GTPase activating protein 39)
- ARHGEF16 (Rho guanine nucleotide exchange factor 16)
- ARHGEF17 (Rho guanine nucleotide exchange factor 17)
- ASS1 (argininosuccinate synthase 1)
- B4GALT2 (beta-1,4-galactosyltransferase 2)
- BCAR1 (BCAR1 scaffold protein, Cas family member)
- CALR (calreticulin)
- CASKIN2 (CASK interacting protein 2)
- CCN1 (cellular communication network factor 1)
- CCND1 (cyclin D1)
- CD276 (CD276 molecule)
- CDH24 (cadherin 24)
- CDR2L (cerebellar degeneration related protein 2 like)
- CEP170B (centrosomal protein 170B)
- CHPF (chondroitin polymerizing factor)
- CLUH (CLUH binding protein of NUMT mRNA)
- CNOT12 (CCR4-NOT transcription complex subunit 12)
- CTNND1 (catenin delta 1)
- DAB2IP (DAB2 interacting protein)
- DAG1 (dystroglycan 1)
- DHCR24 (24-dehydrocholesterol reductase)
- DLG5 (discs large MAGUK scaffold protein 5)
- DNAAF5 (dynein axonemal assembly factor 5)
- DOCK6 (dedicator of cytokinesis 6)
- DYNC2I2 (dynein 2 intermediate chain 2)
- EIF4G1 (eukaryotic translation initiation factor 4 gamma 1)
- EPHA2 (EPH receptor A2)
- EPHB4 (EPH receptor B4)
- ERBB2 (erb-b2 receptor tyrosine kinase 2)
- FASN (fatty acid synthase)
- FAT1 (FAT atypical cadherin 1)
- FKBP10 (FKBP prolyl isomerase 10)
- FLNB (filamin B)
- GANAB (glucosidase II alpha subunit)
- GLIS2 (GLIS family zinc finger 2)
- GNA11 (G protein subunit alpha 11)
- GPC1 (glypican 1)
- GTF2IRD1 (GTF2I repeat domain containing 1)
- HDLBP (high density lipoprotein binding protein)
- HSPG2 (heparan sulfate proteoglycan 2)
- ID1 (inhibitor of DNA binding 1)
- KAZALD1 (Kazal type serine peptidase inhibitor domain 1)
- KCTD3 (potassium channel tetramerization domain containing 3)
- KIF7 (kinesin family member 7)
- LAMA5 (laminin subunit alpha 5)
- LAMC1 (laminin subunit gamma 1)
- LGR4 (leucine rich repeat containing G protein-coupled receptor 4)
- LRIG3 (leucine rich repeats and immunoglobulin like domains 3)
- LRP11 (LDL receptor related protein 11)
- LRP5 (LDL receptor related protein 5)
- MACROD1 (mono-ADP ribosylhydrolase 1)
- MAST2 (microtubule associated serine/threonine kinase 2)
- MEX3A (mex-3 RNA binding family member A)
- MEX3D (mex-3 RNA binding family member D)
- MMP15 (matrix metallopeptidase 15)
- MTSS2 (MTSS I-BAR domain containing 2)
- MYO1C (myosin IC)
- NFE2L1 (NFE2 like bZIP transcription factor 1)
- NHERF2 (NHERF family PDZ scaffold protein 2)
- NHSL3 (NHS like 3)
- NR2F2 (nuclear receptor subfamily 2 group F member 2)
- NR2F6 (nuclear receptor subfamily 2 group F member 6)
- NT5DC2 (5'-nucleotidase domain containing 2)
- P4HB (prolyl 4-hydroxylase subunit beta)
- PACSIN3 (protein kinase C and casein kinase substrate in neurons 3)
- PCGF2 (polycomb group ring finger 2)
- PLXNA1 (plexin A1)
- PLXNB1 (plexin B1)
- PPIC (peptidylprolyl isomerase C)
- PTPN21 (protein tyrosine phosphatase non-receptor type 21)
- PTPRF (protein tyrosine phosphatase receptor type F)
- PTPRU (protein tyrosine phosphatase receptor type U)
- PYCR1 (pyrroline-5-carboxylate reductase 1)
- RAC3 (Rac family small GTPase 3)
- RBFOX2 (RNA binding fox-1 homolog 2)
- RHBDF1 (rhomboid 5 homolog 1)
- RTKN (rhotekin)
- SCRIB (scribble planar cell polarity protein)
- SDC1 (syndecan 1)
- SEMA3F (semaphorin 3F)
- SERPINH1 (serpin family H member 1)
- SHB (SH2 domain containing adaptor protein B)
- SIX5 (SIX homeobox 5)
- SLC25A10 (solute carrier family 25 member 10)
- SMAD6 (SMAD family member 6)
- TBC1D16 (TBC1 domain family member 16)
- TEAD1 (TEA domain transcription factor 1)
- TEAD2 (TEA domain transcription factor 2)
- TEAD3 (TEA domain transcription factor 3)
- TEAD4 (TEA domain transcription factor 4)
- TMEM54 (transmembrane protein 54)
- VWA1 (von Willebrand factor A domain containing 1)
- YAP1 (Yes1 associated transcriptional regulator)
- ZDHHC9 (zDHHC palmitoyltransferase 9)
- ZNF205 (zinc finger protein 205)
- ZNF768 (zinc finger protein 768)
